GO term: serine-type endopeptidase activity
Species: Dictyostelium discoideum
Database: Gene Ontology annotations
Description: Catalysis of the hydrolysis of internal, alpha-peptide bonds in a polypeptide chain by a catalytic mechanism that involves a catalytic triad consisting of a serine nucleophile that is activated by a proton relay involving an acidic residue (e.g. aspartate or glutamate) and a basic residue (usually histidine).
Identifier: GO:0004252
Parent terms: is a endopeptidase activity; is a serine-type peptidase activity
Aspect: molecular function
Evidence codes: IBA biological aspect of ancestor; IEA electronic annotation

Genes annotated directly (3):
- apeh (N-acylpeptide hydrolase): enables, IBA
- DDB_G0267742 (hypothetical protein): enables, IBA
- DDB_G0278333 (hypothetical protein): enables, IBA

Genes annotated directly: enables, IEA; IBA (13):
DDB_G0268856, DDB_G0269018, DDB_G0269350, DDB_G0270252, DDB_G0271574, DDB_G0279049, DDB_G0281081, DDB_G0281359, DDB_G0284937, DDB_G0288363, DDB_G0292430, DDB_G0294635, mbtps1

Genes annotated directly: enables, IEA (17):
DDB_G0275611, DDB_G0275693, DDB_G0277307, DDB_G0278063, DDB_G0283033, DDB_G0283049, DDB_G0287357, DDB_G0290333, DDB_G0292866, DDB_G0295849, dpoA, tagA, tagB, tagC, tagD, tpp1, V4-7
